# CARBETOCIN

Organism: Homo sapiens
Source: Probes & Drugs

Targets (4):
- AVPR1A (arginine vasopressin receptor 1A): cellular pActivity 8.02
- AVPR1B (arginine vasopressin receptor 1B): cellular pActivity 6.44
- AVPR2 (arginine vasopressin receptor 2): cellular pActivity 5.96
- OXTR (oxytocin receptor): agonist; biochemical pActivity 8.0; cellular pActivity 8.52; drug target
